# Non-Syndromic Male Infertility Due To Sperm Motility Disorder

Organism: Homo sapiens
Source: Enrichr library GeDiPNet 2023
Set type: genes associated with a disease
Resource: http://gedipnet.bicnirrh.res.in/

Genes (18):
SLC26A8, ARMC2, CFAP44, SPEF2, TTC21A, SEPTIN12, CFAP43, CFAP65, CATSPER1, CFAP70, SPAG17, AK7, DNAH1, FSIP2, CFAP69, DNAH17, TTC29, CFAP251
